glutathione biosynthetic process
Homo sapiens, Harmonizome dataset GO Biological Process Annotations 2023

The chemical reactions and pathways resulting in the formation of glutathione, the tripeptide glutamylcysteinylglycine, which acts as a coenzyme for some enzymes and as an antioxidant in the protection of sulfhydryl groups in enzymes and other proteins. (Gene Ontology, GO_0006750)

Link: http://amigo.geneontology.org/amigo/term/GO_0006750
Set type: biological process
Association: gene-biological process associations from curated gene annotations
Measurement: association by literature curation

Genes (7):
GCLM GGT1 MGST2 HAGH CHAC2 CHAC1 GCLC
